Organism: Homo sapiens
Source: DisGeNET, all sources
Class: Laboratory Procedure

Score 0.1 to 0.3 (131):
ABO, ALDH2, ATP2B4, MYRF, TMEM258, CCND3, TYMP, EPAS1, ESR2, MECOM, G6PD, GMDS, GMPR, GNB2, HBD, HBE1, HBG2, HFE, HK1, HLA-A, HLA-B, HPR, KCNN4, LIPC, SMAD7,
MITF, AFF1, MPST, MTX1, NASP, PFAS, PFKM, PLCG1, PMS2P1, POU5F1, PPARG, PRKAR1B, PRKCE, PROX1, PVT1, ATXN2, SIM2, DENND2B, TFR2, THBS3, THRB, TRPS1, UGT8, UVRAG, VAV2,
VEGFA, VLDLR, WNT3, NPRL3, H2AC6, KLF7, RAB11A, ALDH1A2, AP3D1, GPRC5A, PIEZO1, SH2B3, RCL1, DENND4A, DLEU1, RGS14, HBS1L, EXOC3, ZC3H4, ABCA6, TTC33, PSD4, CLDN14, TRIM58, DNM3,
STK36, TFCP2L1, POMP, PRKAG2, BCL11A, A4GALT, BCAS3, TXNL4B, MNS1, LUC7L, BTNL2, RANBP10, SHROOM3, NT5DC2, BICC1, PNPLA3, VMP1, SBF2, FAM234A, TMEM79, DOT1L, HDGFL2, RSPO3, MIDEAS, EGLN2,
KLHL29, ZNF641, SPATA33, NDUFAF6, NRG4, CCDC27, EXOC8, TMPRSS6, GLIS3, MARCHF8, CCDC162P, NYAP1, OR51B5, DCDC1, TEX9, LINC01118, TEX41, VLDLR-AS1, CATSPER2P1, GSTA11P, PLIN4, PSORS1C3, TIMM23, LINC00624, LINC00649,
LINC01968, RAB4B-EGLN2, LIPC-AS1, TSBP1-AS1, LINC01169, LINC02210-CRHR1

Disease: Hemoglobin measurement
UMLS: C0518015
